Organism: Mus musculus
Source: DIANA-TarBase v9

Targets supported by HITS-CLIP (123):
Abca1, Adhfe1, Akap1, Aldh1a1, Alg11, Apob, Arhgap1, Arid5b, Arrdc3, Atp13a1, Atp1b1, Atp6v0d1, Atxn7l3, AU022252, Btbd7, Casd1, Ccpg1, Cd36, Cdh2, Cds2, Chd3, Ciao1, Clp1, Clpx, Cpeb3,
Ctnnb1, Cyp51, Dcaf11, Dcn, Dele1, Dhrs1, Dstn, Edem1, Eif4a2, Emc4, Eml4, Ets1, Fasn, Fdft1, Fkbp1a, Gart, Gc, Gcat, Glg1, Gm20425, Grn, Grpel2, Gsto1, H6pd, Hal,
Hebp1, Herc1, Herc2, Hgd, Id2, Idh1, Idh3b, Immt, Inhca, Ipo7, Itgal, Itih3, Itm2b, Ivd, Klf6, L2hgdh, Ldhd, Llgl2, Lrrc8a, Map3k7, Marchf6, Mbtps1, Micos10, Mospd3, Nap1l1,
Naprt, Ndrg2, Nmral1, Otud6b, Papola, Pdxdc1, Pex5, Pgghg, Phf14, Psmd2, Qsox1, Rab10, Rabggta, Rack1, Raph1, Rnf169, Rptor, Rrn3, Sec23b, Selenoo, Serinc1, Sft2d2, Slc10a2, Slc16a10, Slc1a2,
Slc20a1, Slc22a7, Slc33a1, Slc40a1, Slc6a12, Slc6a6, Slc9a6, Spred2, Ssr1, Taf1, Tbccd1, Tfdp2, Trp53inp1, Twf1, Ubr4, Ufl1, Ugp2, Uhrf2, Usp47, Utrn, Wdfy2, Yipf2, Zmiz1

microRNA: mmu-miR-690
